DEPOD Substrates of Phosphatases
Organism: Homo sapiens
Source: Harmonizome
Phosphatase-substrate interactions manually curated from literature and databases of protein annotations or protein interactions

UBLCP1: POLR2A
  ubiquitin-like domain containing CTD phosphatase 1.  (NCBI Entrez Gene Database, 134510)
PTPN5: BAK1, FYN
  protein tyrosine phosphatase, non-receptor type 5 (striatum-enriched).  (NCBI Entrez Gene Database, 84867)
PHLPP2: AKT1, AKT2, AKT3, PRKCA, PRKCB, STK4
  PH domain and leucine rich repeat protein phosphatase 2.  (NCBI Entrez Gene Database, 23035)
DUPD1: MAPK1, MAPK14, MAPK3
  dual specificity phosphatase and pro isomerase domain containing 1.  (NCBI Entrez Gene Database, 338599)
PPM1H: CDKN1B, CSE1L
  protein phosphatase, Mg2+/Mn2+ dependent, 1H.  (NCBI Entrez Gene Database, 57460)
MTMR4: SMAD3
  myotubularin related protein 4.  (NCBI Entrez Gene Database, 9110)
PPM1K: BCKDHA
  protein phosphatase, Mg2+/Mn2+ dependent, 1K. This gene encodes a member of the PPM family of Mn2+/Mg2+-dependent protein phosphatases. The encoded protein, essential for cell survival and development, is targeted to the mitochondria where it plays a key role in regulation of the mitochondrial permeability transition pore. [provided by RefSeq, Sep 2012] (NCBI Entrez Gene Database, 152926)
PTPN23: CDH1, CTNNB1, PTK2, SRC
  protein tyrosine phosphatase, non-receptor type 23.  (NCBI Entrez Gene Database, 25930)
PPM1M: IKBKB
  protein phosphatase, Mg2+/Mn2+ dependent, 1M.  (NCBI Entrez Gene Database, 132160)
ACP5: ARSA
  acid phosphatase 5, tartrate resistant. This gene encodes an iron containing glycoprotein which catalyzes the conversion of orthophosphoric monoester to alcohol and orthophosphate. It is the most basic of the acid phosphatases and is the only form not inhibited by L(+)-tartrate. [provided by RefSeq, Aug 2008] (NCBI Entrez Gene Database, 54)
RPAP2: POLR2A
  RNA polymerase II associated protein 2.  (NCBI Entrez Gene Database, 79871)
CTDSPL2: POLR2A
  CTD (carboxy-terminal domain, RNA polymerase II, polypeptide A) small phosphatase like 2.  (NCBI Entrez Gene Database, 51496)
CTDSPL: CAMK2G, RB1, SMAD1, SMAD2, SMAD3
  CTD (carboxy-terminal domain, RNA polymerase II, polypeptide A) small phosphatase-like.  (NCBI Entrez Gene Database, 10217)
CTDSP2: POLR2A, SMAD1, SMAD2, SMAD3
  CTD (carboxy-terminal domain, RNA polymerase II, polypeptide A) small phosphatase 2.  (NCBI Entrez Gene Database, 10106)
SSU72: POLR2A
  SSU72 RNA polymerase II CTD phosphatase homolog (S. cerevisiae).  (NCBI Entrez Gene Database, 29101)
PPP6C: AURKA, H2AX, MAP3K7, MBP, PRKDC
  protein phosphatase 6, catalytic subunit. This gene encodes the catalytic subunit of protein phosphatase, a component of a signaling pathway regulating cell cycle progression. Splice variants encoding different protein isoforms exist. The pseudogene of this gene is located on chromosome X. [provided by RefSeq, Jul 2008] (NCBI Entrez Gene Database, 5537)
PGAM5: MAP3K5
  phosphoglycerate mutase family member 5.  (NCBI Entrez Gene Database, 192111)
DUSP23: MAPK3, MBP
  dual specificity phosphatase 23.  (NCBI Entrez Gene Database, 54935)
PDP2: PDHA1, PDHA2, SMAD1
  pyruvate dehyrogenase phosphatase catalytic subunit 2.  (NCBI Entrez Gene Database, 57546)
SSH2: CFL1
  slingshot protein phosphatase 2. This gene encodes a protein tyrosine phosphatase that plays a key role in the regulation of actin filaments. The encoded protein dephosphorylates and activates cofilin, which promotes actin filament depolymerization. Alternative splicing results in multiple transcript variants. [provided by RefSeq, Aug 2013] (NCBI Entrez Gene Database, 85464)
DUSP22: ESR1, MAPK1, MAPK14, MAPK8, MBP, STAT3
  dual specificity phosphatase 22.  (NCBI Entrez Gene Database, 56940)
CTDNEP1: BMPR1A, LPIN1
  CTD nuclear envelope phosphatase 1.  (NCBI Entrez Gene Database, 23399)
PPP4C: H2AX, HDAC3, MAP4K1, NDEL1, RELA, RPA2
  protein phosphatase 4, catalytic subunit.  (NCBI Entrez Gene Database, 5531)
PDXP: CFL1
  pyridoxal (pyridoxine, vitamin B6) phosphatase. Pyridoxal 5-prime-phosphate (PLP) is the active form of vitamin B6 that acts as a coenzyme in maintaining biochemical homeostasis. The preferred degradation route from PLP to 4-pyridoxic acid involves the dephosphorylation of PLP by PDXP (Jang et al., 2003 [PubMed 14522954]).[supplied by OMIM, Mar 2008] (NCBI Entrez Gene Database, 57026)
